Set: Abnormal Iris Pigmentation MP:0005102
Species: Mus musculus
Database: Enrichr library MGI Mammalian Phenotype Level 4 2024
Set type: genes associated with a phenotype
Resource: http://www.informatics.jax.org/

Genes (25):
- Aasdhppt (aminoadipate-semialdehyde dehydrogenase-phosphopantetheinyl transferase)
- Abi2 (abl interactor 2)
- Ccdc28a (coiled-coil domain containing 28A)
- Col18a1 (collagen, type XVIII, alpha 1)
- Dct (dopachrome tautomerase)
- Dtnbp1 (dystrobrevin binding protein 1)
- EDDM3A
- Epb41l1 (erythrocyte membrane protein band 4.1 like 1)
- Fshr (follicle stimulating hormone receptor)
- Gpnmb (glycoprotein (transmembrane) nmb)
- Hsf4 (heat shock transcription factor 4)
- Kdm8 (lysine (K)-specific demethylase 8)
- Lyst (lysosomal trafficking regulator)
- Mitf (melanogenesis associated transcription factor)
- Pitx2 (paired-like homeodomain transcription factor 2)
- Pitx3 (paired-like homeodomain transcription factor 3)
- Rab38 (RAB38, member RAS oncogene family)
- Sars1 (seryl-tRNA synthetase 1)
- Slc24a5 (solute carrier family 24, member 5)
- Slc38a8 (solute carrier family 38, member 8)
- Tmem98 (transmembrane protein 98)
- Trip13 (thyroid hormone receptor interactor 13)
- Tyr (tyrosinase)
- Tyrp1 (tyrosinase-related protein 1)
- Vps33a (VPS33A CORVET/HOPS core subunit)
